regulation of smooth muscle tissue development
Gallus gallus, Gene Ontology annotations

Any process that modulates the frequency, rate or extent of smooth muscle tissue development.

Identifier: GO:1905899
Parent terms: is a regulation of muscle tissue development
Regulates: regulates smooth muscle tissue development
Aspect: biological process
Evidence codes: IEA electronic annotation

Genes annotated directly (1):
- TNN (tenascin N): involved in, IEA
